Gene set: myl6b
Organism: Homo sapiens
Source: Harmonizome dataset GeneRIF Biological Term Annotations
Set type: biological term
Association: gene-biological term associations from literature-supported statements describing functions of genes
Measurement: association by literature curation
myosin, light chain 6B, alkali, smooth muscle and non-muscle. Myosin is a hexameric ATPase cellular motor protein. It is composed of two heavy chains, two nonphosphorylatable alkali light chains, and two phosphorylatable regulatory light chains. This gene encodes a myosin alkali light chain expressed in both slow-twitch skeletal muscle and in nonmuscle tissue. Alternative splicing results in multiple transcript variants. [provided by RefSeq, Dec 2010] (NCBI Entrez Gene Database, 140465)

Genes (3):
MYL6B, S100B, IQGAP1
